PMC10390316__F1
Homo sapiens, Harmonizome dataset PFOCR Pathway Figure Associations 2024

Cellular mechanisms of fibrin (ogen): insight from neurodegenerative diseases (Pathway Figure Optical Character Recognition, )

Study: PMC10390316
Link: https://pfocr.wikipathways.org/figures/PMC10390316__F1.html
Set type: pathway
Association: protein-pathway associations extracted from figures in published literature
Measurement: association by literature curation

Genes (7):
- ACVR1 (activin A receptor type 1)
- CCL2 (C-C motif chemokine ligand 2)
- CXCL10 (C-X-C motif chemokine ligand 10)
- EGFR (epidermal growth factor receptor)
- ICAM1 (intercellular adhesion molecule 1)
- IL6 (interleukin 6)
- RHOA (ras homolog family member A)
